# Double Ureter

Organism: Homo sapiens
Source: Harmonizome dataset DisGeNET Gene-Disease Associations
Set type: disease
Association: gene-disease associations curated from genetic association studies
Measurement: genetic association by data aggregation from genome-wide association and other genetic association studies

Genes (33):
TMEM107, GPC4, B9D1, CEP290, WDPCP, TMEM67, GATA6, RPGRIP1L, B3GLCT, CC2D2A, TMEM231, PIGN, GPC3, CEP55, WNT5A, UPK3A, LMNA, FUZ, CPT2, ROBO2, ZMPSTE24, RPGRIP1, CSPP1, TMEM216, TCTN2,
GREM1, FOXC1, B9D2, VANGL1, KCTD1, MKS1, EYA1, AXIN1

Link: https://www.disgenet.org/browser/0/1/0/C0221365
